# Ulnar claw

Organism: Homo sapiens
Source: DisGeNET, all sources
Class: Congenital Abnormality

Score 0.1 to 0.3 (9):
- EGR2 (early growth response 2)
- HSPB1 (heat shock protein family B (small) member 1)
- MPV17 (mitochondrial inner membrane protein MPV17)
- MPZ (myelin protein zero)
- NEFL (neurofilament light chain)
- PMP22 (peripheral myelin protein 22)
- GDAP1 (ganglioside induced differentiation associated protein 1)
- PRX (periaxin)
- SBF2 (SET binding factor 2)

UMLS: C4025799
